Organism: Homo sapiens
Source: miEAA, GO Annotations indirect mature

microRNAs (2):
hsa-miR-192-5p, hsa-miR-215-5p

microRNA set: gonadotropin-releasing hormone receptor binding (GO:0031530)
